Organism: Drosophila melanogaster
Source: Gene Ontology annotations
Aspect: biological process
Evidence codes: IMP mutant phenotype

Genes annotated directly (2):
- fru (fruitless): involved in, IMP PMID:2508613
- 5-HT7 (5-hydroxytryptamine (serotonin) receptor 7): involved in, IMP PMID:21674056

Further genes annotated to more specific terms (14):
- ato (atonal)
- per (period)
- btv (beethoven)
- tilB (touch insensitive larva B)
- dsx (doublesex)
- Nlg2 (Neuroligin 2)
- fipi (factor of interpulse interval)
- para (paralytic)
- nonA (no on or off transient A)
- mle (maleless)
- cac (cacophony)
- slo (slowpoke)
- FoxP (Forkhead box P)
- tipE (temperature-induced paralytic E)

GO term: male courtship behavior, veined wing vibration
The process during courtship where the male insect vibrates his wings. An example of this is found in Drosophila melanogaster.
Identifier: GO:0016545
Synonyms: male courtship behaviour, veined wing vibration
Parent terms: is a male courtship behavior, veined wing extension
Child terms with annotated genes: male courtship behavior, veined wing generated song production (15)
